Organism: Mus musculus
Source: miEAA, GO Annotations indirect mature

microRNAs (4):
- mmu-miR-17-5p
- mmu-miR-20a-5p
- mmu-miR-124-3p
- mmu-miR-155-5p

microRNA set: posterior mesonephric tubule development (GO:0072166)
